NPHP1 deletion syndrome
Homo sapiens, Harmonizome dataset WikiPathways Pathways 2024

Link: https://www.wikipathways.org/pathways/WP5399.html
Set type: pathway
Association: protein-pathway associations from curated pathways
Measurement: association by literature curation

Genes (11):
BCAR1, FLNA, FLNB, FLNC, INVS, MAPK1, MAPK3, NPHP1, NPHP4, PTK2B, RPGRIP1L
